ectodermal dysplasia
Homo sapiens, Rat Genome Database disease ontology annotations

A syndrome characterized by abnormal development in 2 or more ectodermal structures (hair, nails, teeth, and sweat glands) without other systemic findings.

Identifier: DOID:2121
Synonyms: ACC; anhidrotic ectodermal dysplasia; anhidrotic ectodermal dysplasias; anhydrotic ectodermal dysplasia; anhydrotic ectodermal dysplasias; aplasia cutis congenita
Parent terms: is a syndrome; is a Skin Abnormalities; is a Genetic Skin Diseases; is a Multiple Abnormalities
Child terms with annotated genes: pachyonychia congenita (4); cranioectodermal dysplasia (7); ADULT syndrome (1); Adams-Oliver syndrome (7); cardiofaciocutaneous syndrome (7); Ohdo syndrome (4); Rapp-Hodgkin syndrome (1); Yunis-Varon syndrome (2); junctional epidermolysis bullosa with pyloric atresia (4); cleft lip-palate-ectodermal dysplasia syndrome (1); EEC syndrome (2); Schinzel-Giedion syndrome (1); aplasia cutis-enamel dysplasia syndrome (1); orofacial cleft 7 (1); nonsyndromic aplasia cutis congenita (1); BASAN syndrome (1); ankyloblepharon-ectodermal defects-cleft lip/palate syndrome (1); palmoplantar keratoderma and congenital alopecia 1 (1); dermatopathia pigmentosa reticularis (1); Marshall syndrome (1); Naegeli-Franceschetti-Jadassohn syndrome (1); scalp-ear-nipple syndrome (1); Schopf-Schulz-Passarge syndrome (1); ectodermal dysplasia, ectrodactyly, and macular dystrophy syndrome (1); ectodermal dysplasia 13 (1); pure hair and nail ectodermal dysplasia (3); ectodermal dysplasia 14 (1); oculoectodermal syndrome (1); photosensitive trichothiodystrophy 1 (4); linear skin defects with multiple congenital anomalies 2 (1); Ellis-Van Creveld syndrome (11); Clouston syndrome (3); Johanson-Blizzard syndrome (1); cartilage-hair hypoplasia (1); hypohidrotic ectodermal dysplasia (9); focal dermal hypoplasia (4); Papillon-Lefevre disease (1); Ectodermal Dysplasia-Syndactyly Syndrome (1); Focal Facial Dermal Dysplasia (2); Neurocutaneous Syndromes (68); ECTODERMAL DYSPLASIA WITH FACIAL DYSMORPHISM AND ACRAL, OCULAR, AND BRAIN ANOMALIES (1); CONGENITAL HEART DEFECTS AND ECTODERMAL DYSPLASIA (1); ACCES Syndrome (1); Ectodermal Dysplasia-Skin Fragility Syndrome (1); Cleft Lip with or without Cleft Palate, Nonsyndromic, 8 (1); Odontoonychodermal Dysplasia (1); ECTODERMAL DYSPLASIA/SHORT STATURE SYNDROME (1)
Evidence codes: EXP inferred from experiment; IAGP association of genotype and phenotype

Genes annotated directly (24):
- KRT16 (keratin 16): susceptibility, IAGP PMID:7539673
- VDR (vitamin D receptor): IAGP from ClinVar PMID:11564167
- GLI3 (GLI family zinc finger 3): IAGP from ClinVar PMID:20672375
- COL7A1 (collagen type VII alpha 1 chain): IAGP from ClinVar PMID:25741868
- DSP (desmoplakin): IAGP from ClinVar PMID:25741868
- GJB6 (gap junction protein beta 6): EXP from CTD; IAGP from ClinVar PMID:10730756; IAGP PMID:11017065; 4 more
- NECTIN1 (nectin cell adhesion molecule 1): IAGP PMID:10932188
- MAP2K2 (mitogen-activated protein kinase kinase 2): IAGP from ClinVar PMID:17366577
- KRT9 (keratin 9): IAGP from ClinVar PMID:22262370
- ATRX (ATRX chromatin remodeler): IAGP from ClinVar PMID:10995512
- ITGB4 (integrin subunit beta 4): EXP from CTD PMID:18348258; IAGP from ClinVar PMID:11328943
- EDARADD (EDAR associated via death domain): IAGP from ClinVar PMID:11212737; IAGP from ClinVar PMID:20222921
- TSPEAR (thrombospondin type laminin G domain and EAR repeats): IAGP from ClinVar PMID:24033266; IAGP from ClinVar PMID:25741868
- WNT10A (Wnt family member 10A): IAGP from ClinVar PMID:17847007; IAGP from ClinVar PMID:19559398; IAGP from ClinVar PMID:24902757
- NOTCH1 (notch receptor 1): IAGP from ClinVar PMID:25132448; IAGP from ClinVar PMID:25741868
- PTPN11 (protein tyrosine phosphatase non-receptor type 11): IAGP from ClinVar PMID:11992261
- EDA (ectodysplasin A): IAGP from ClinVar; IAGP from ClinVar PMID:10951256; IAGP from ClinVar PMID:11279189; 4 more
- AXIN2 (axin 2): IAGP from ClinVar PMID:15042511
- TP63 (tumor protein p63): IAGP from ClinVar; IAGP from ClinVar PMID:10535733; IAGP PMID:22574117; 1 more
- RHOA (ras homolog family member A): EXP from CTD PMID:31570889
- RYR1 (ryanodine receptor 1): IAGP from ClinVar PMID:25741868
- PKP1 (plakophilin 1): IAGP from ClinVar PMID:25741868; IAGP PMID:9326952
- BMS1 (BMS1 ribosome biogenesis factor): EXP from CTD; IAGP from ClinVar; IAGP from ClinVar PMID:23785305; 1 more
- KRT17 (keratin 17): susceptibility, IAGP PMID:7539673

Genes annotated directly: IAGP from ClinVar (4):
- ATP6AP1 (ATPase H+ transporting accessory protein 1)
- DLX3 (distal-less homeobox 3)
- LRP6 (LDL receptor related protein 6)
- PAX9 (paired box 9)

Further genes annotated to more specific terms (138):
- CILK1 (ciliogenesis associated kinase 1)
- IL2 (interleukin 2)
- RORA (RAR related orphan receptor A)
- PRKD1 (protein kinase D1)
- BAK1 (BCL2 antagonist/killer 1)
- MPLKIP (M-phase specific PLK1 interacting protein)
- BGLAP (bone gamma-carboxyglutamate protein)
- C11orf65 (chromosome 11 open reading frame 65)
- BAX (BCL2 associated X, apoptosis regulator)
- C2CD3 (C2 domain containing 3 centriole elongation regulator)
- GRHL2 (grainyhead like transcription factor 2)
- SMARCB1 (SWI/SNF related BAF chromatin remodeling complex subunit B1)
- KAT6B (lysine acetyltransferase 6B)
- CIROP (ciliated left-right organizer metallopeptidase)
- MED12 (mediator complex subunit 12)
- CFTR (CF transmembrane conductance regulator)
- RMRP (RNA component of mitochondrial RNA processing endoribonuclease)
- KREMEN1 (kringle containing transmembrane protein 1)
- FIG4 (FIG4 phosphoinositide 5-phosphatase)
- NF2 (NF2, moesin-ezrin-radixin like (MERLIN) tumor suppressor)
- MRE11 (MRE11 double strand break repair nuclease)
- DOCK6 (dedicator of cytokinesis 6)
- TGFBR2 (transforming growth factor beta receptor 2)
- UBE3B (ubiquitin protein ligase E3B)
- CTSC (cathepsin C)
- LZTR1 (leucine zipper like post translational regulator 1)
- CYP26C1 (cytochrome P450 family 26 subfamily C member 1)
- ARID1B (AT-rich interaction domain 1B)
- MMP9 (matrix metallopeptidase 9)
- PNKP (polynucleotide kinase 3'-phosphatase)
- PIGL (phosphatidylinositol glycan anchor biosynthesis class L)
- SLC19A3 (solute carrier family 19 member 3)
- MYO6 (myosin VI)
- FGFR1 (fibroblast growth factor receptor 1)
- IFT43 (intraflagellar transport 43)
- COL11A1 (collagen type XI alpha 1 chain)
- CCND1 (cyclin D1)
- PTCH1 (patched 1)
- UBA2 (ubiquitin like modifier activating enzyme 2)
- LOC111811965
- BIK (BCL2 interacting killer)
- KCTD1 (potassium channel tetramerization domain containing 1)
- ADA2 (adenosine deaminase 2)
- IFT140 (intraflagellar transport 140)
- NECTIN4 (nectin cell adhesion molecule 4)
- SETBP1 (SET binding protein 1)
- SMARCE1 (SWI/SNF related BAF chromatin remodeling complex subunit E1)
- IKBKG (inhibitor of nuclear factor kappa B kinase regulatory subunit gamma)
- ROBO3 (roundabout guidance receptor 3)
- SLC18A1 (solute carrier family 18 member A1)
- BMP4 (bone morphogenetic protein 4)
- EOGT (EGF domain specific O-linked N-acetylglucosamine transferase)
- ARHGAP31 (Rho GTPase activating protein 31)
- SUFU (SUFU negative regulator of hedgehog signaling)
- TTC21B (tetratricopeptide repeat domain 21B)
- NEK1 (NIMA related kinase 1)
- MMP3 (matrix metallopeptidase 3)
- RNF135 (ring finger protein 135)
- MSH6 (mutS homolog 6)
- TRAF6 (TNF receptor associated factor 6)
- NFKBIA (NFKB inhibitor alpha)
- SNAP29 (synaptosome associated protein 29)
- KRT85 (keratin 85)
- HRAS (HRas proto-oncogene, GTPase)
- DCAF8 (DDB1 and CUL4 associated factor 8)
- TLK2 (tousled like kinase 2)
- FN1 (fibronectin 1)
- FOSL2 (FOS like 2, AP-1 transcription factor subunit)
- VAC14 (VAC14 component of PIKFYVE complex)
- KRT74 (keratin 74)
- FLNA (filamin A)
- GTF2H5 (general transcription factor IIH subunit 5)
- SMARCAD1 (SNF2 related chromatin remodeling ATPase with DExD box 1)
- DYNC2LI1 (dynein cytoplasmic 2 light intermediate chain 1)
- ALDH18A1 (aldehyde dehydrogenase 18 family member A1)
- ATM (ATM serine/threonine kinase)
- LOC126860794
- IFT54 (intraflagellar transport 54)
- RASA1 (RAS p21 protein activator 1)
- EIF4EBP1 (eukaryotic translation initiation factor 4E binding protein 1)
- PI4KA (phosphatidylinositol 4-kinase alpha)
- PCNA (proliferating cell nuclear antigen)
- RIT1 (Ras like without CAAX 1)
- BRPF1 (bromodomain and PHD finger containing 1)
- TSC1 (TSC complex subunit 1)
- KRAS (KRas proto-oncogene, GTPase)
- FOXI3 (forkhead box I3)
- IFT172 (intraflagellar transport 172)
- MAP2K1 (mitogen-activated protein kinase kinase 1)
- WDR19 (WD repeat domain 19)
- HOXC13 (homeobox C13)
- PIK3CA (phosphatidylinositol-4,5-bisphosphate 3-kinase catalytic subunit alpha)
- PORCN (porcupine O-acyltransferase)
- IFT122 (intraflagellar transport 122)
- ITGA6 (integrin subunit alpha 6)
- SPAG17 (sperm associated antigen 17)
- HDAC4 (histone deacetylase 4)
- IL6 (interleukin 6)
- ARHGAP29 (Rho GTPase activating protein 29)
- EPAS1 (endothelial PAS domain protein 1)
- LEF1 (lymphoid enhancer binding factor 1)
- GABBR1 (gamma-aminobutyric acid type B receptor subunit 1)
- DLL4 (delta like canonical Notch ligand 4)
- MMP2 (matrix metallopeptidase 2)
- KRT6B (keratin 6B)
- KDF1 (keratinocyte differentiation factor 1)
- BRAF (B-Raf proto-oncogene, serine/threonine kinase)
- CST6 (cystatin E/M)
- VEGFA (vascular endothelial growth factor A)
- KRT14 (keratin 14)
- KRT6A (keratin 6A)
- VHL (von Hippel-Lindau tumor suppressor)
- TMTC4 (transmembrane O-mannosyltransferase targeting cadherins 4)
- TSC2 (TSC complex subunit 2)
- UBR1 (ubiquitin protein ligase E3 component n-recognin 1)
- PLEC (plectin)
- TUBA8 (tubulin alpha 8)
- NRAS (NRAS proto-oncogene, GTPase)
- PTCH2 (patched 2)
- WDR35 (WD repeat domain 35)
- EVC (EvC ciliary complex subunit 1)
- COX7B (cytochrome c oxidase subunit 7B)
- DYNC2H1 (dynein cytoplasmic 2 heavy chain 1)
- GJA1 (gap junction protein alpha 1)
- LRSAM1 (leucine rich repeat and sterile alpha motif containing 1)
- TWIST2 (twist family bHLH transcription factor 2)
- GNAQ (G protein subunit alpha q)
- NF1 (neurofibromin 1)
- CDH3 (cadherin 3)
- PIK3R5 (phosphoinositide-3-kinase regulatory subunit 5)
- RBPJ (recombination signal binding protein for immunoglobulin kappa J region)
- SMARCA2 (SWI/SNF related BAF chromatin remodeling complex subunit ATPase 2)
- IFNG (interferon gamma)
- EDAR (ectodysplasin A receptor)
- ERCC2 (ERCC excision repair 2, TFIIH core complex helicase subunit)
- EVC2 (EvC ciliary complex subunit 2)
- EXT1 (exostosin glycosyltransferase 1)
- SPRED1 (sprouty related EVH1 domain containing 1)
